Organism: Canis lupus familiaris
Source: Gene Ontology annotations
Aspect: biological process
Evidence codes: IBA biological aspect of ancestor; IEA electronic annotation

Genes annotated directly: involved in, IEA (5):
ACMSD, AFMID, HAAO, IL4I1, KMO

Genes annotated directly: involved in, IEA; IBA (4):
IDO1, IDO2, KYNU, TDO2

GO term: L-tryptophan catabolic process
The chemical reactions and pathways resulting in the breakdown of L-tryptophan.
Identifier: GO:0006569
Synonyms: tryptophan breakdown; tryptophan catabolism; tryptophan degradation
Parent terms: is a amino acid catabolic process; is a aromatic amino acid catabolic process; is a indole-containing compound catabolic process; is a proteinogenic amino acid catabolic process
